Organism: Homo sapiens
Source: Harmonizome dataset HuGE Navigator Gene-Phenotype Associations
Set type: phenotype
Association: gene-phenotype associations by automated GWAS curation
Measurement: genetic association by text-mining

Genes (41):
- ADAP2 (ArfGAP with dual PH domains 2)
- APOE (apolipoprotein E)
- ARID1B (AT-rich interaction domain 1B)
- ATAD5 (ATPase family AAA domain containing 5)
- CACNA1C (calcium voltage-gated channel subunit alpha1 C)
- COMT (catechol-O-methyltransferase)
- CRLF3 (cytokine receptor like factor 3)
- DCDC2 (doublecortin domain containing 2)
- DNAAF4 (dynein axonemal assembly factor 4)
- DNAH5 (dynein axonemal heavy chain 5)
- DPRXP4 (divergent-paired related homeobox pseudogene 4)
- FAM43A (family with sequence similarity 43 member A)
- GRIK1 (glutamate ionotropic receptor kainate type subunit 1)
- GUCY1A2 (guanylate cyclase 1 soluble subunit alpha 2)
- HTR1D (5-hydroxytryptamine receptor 1D)
- LINC01550 (long independently transcribed non-coding RNA 1550)
- LOC400590
- LOC646021
- LOC646030 (leucine rich repeat containing 37B pseudogene)
- LRRC37B (leucine rich repeat containing 37B)
- LSG1 (large 60S subunit nuclear export GTPase 1)
- MAOA (monoamine oxidase A)
- MFSD6 (major facilitator superfamily domain containing 6)
- MT-TL1 (mitochondrially encoded tRNA leucine 1 (UUA/G))
- NF1 (neurofibromin 1)
- NRCAM (neuronal cell adhesion molecule)
- NUAK1 (NUAK family kinase 1)
- OMG (oligodendrocyte myelin glycoprotein)
- PTEN (phosphatase and tensin homolog)
- RNF135 (ring finger protein 135)
- RPS17P3 (ribosomal protein S17 pseudogene 3)
- SAMD3 (sterile alpha motif domain containing 3)
- SFT2D1 (SFT2 domain containing 1)
- SH3GL1P2 (SH3 domain containing GRB2 like 1, endophilin A2 pseudogene 2)
- SLC6A3 (solute carrier family 6 member 3)
- SLC6A4 (solute carrier family 6 member 4)
- SUZ12P1 (SUZ12 pseudogene 1)
- SYNGAP1 (synaptic Ras GTPase activating protein 1)
- TEFM (transcription elongation factor, mitochondrial)
- TPH1 (tryptophan hydroxylase 1)
- TPH2 (tryptophan hydroxylase 2)

Set: Learning Disorders
